Organism: Xenopus tropicalis
Source: Alliance of Genome Resources disease annotations
Evidence codes: IEA electronic annotation

Associated genes (10):
- f2 (coagulation factor II, thrombin): implicated via orthology, IEA based on F2 (Rno)
- f8 (coagulation factor 8): implicated via orthology, IEA based on F8 (Hsa)
- fga (fibrinogen alpha chain): implicated via orthology, IEA based on FGA (Hsa)
- LOC100497748 (thrombomodulin): implicated via orthology, IEA based on Thbd (Mmu)
- mhc2-daa (major histocompatibility complex, class II, DA alpha): implicated via orthology, IEA based on HLA-DQA1 (Hsa)
- mthfr (methylenetetrahydrofolate reductase (NAD(P)H)): implicated via orthology, IEA based on MTHFR (Hsa)
- plg (plasminogen): implicated via orthology, IEA based on PLG (Hsa)
- proc (protein C, inactivator of coagulation factors Va and VIIIa): implicated via orthology, IEA based on PROC (Hsa)
- serpina10 (serpin peptidase inhibitor, clade A (alpha-1 antiproteinase, antitrypsin), member 10): implicated via orthology, IEA based on SERPINA10 (Hsa)
- thbd (thrombomodulin): implicated via orthology, IEA based on Thbd (Mmu)

Further genes annotated to more specific terms (22):
adamts13, cd36, cd36l, f13a1, f3, f5, f7, f9, fetubl.4, il10, il6, LOC100496190, mhc2-dab, plat, pros1, prtn3, serpinc1, serpind1, serpine1, tnf, vwf, xilr1

Disease: thrombophilia
A blood coagulation disease that is characterized by an increased tendency to form clots.
Identifier: DOID:2452
Synonyms: hypercoagulabilities; hypercoagulability; hypercoagulability state; thrombophilias
Parent terms: is a blood coagulation disease
Child terms with annotated genes: X-linked thrombophilia due to factor IX defect (1); heparin cofactor II deficiency (1); thrombophilia due to activated protein C resistance (2); thrombophilia due to HRG deficiency (2); thrombophilia due to thrombin defect (3); thrombophilia due to thrombomodulin defect (2); thrombotic thrombocytopenic purpura (6); disseminated intravascular coagulation (16); prothrombin deficiency (2); protein S deficiency (1); antithrombin III deficiency (1); protein C deficiency (2)
